dicarboxylic acid biosynthetic process (GO:0043650)
Caenorhabditis elegans, WormEnrichr library GO Biological Process GeneRIF Predicted zscore

Set type: genes predicted for the term from their co-expression with genes already linked to it

Genes (200):
bath-12, drh-3, pid-5, F45F2.10, mre-11, ddb-1, gmps-1, apc-1, T26A5.2, prg-2, Y119C1A.1, F46F11.1, M116.5, R11D1.1, fbxa-95, htp-3, mlst-8, Y102A5C.35, morc-1, nefr-1, bath-14, K09D9.12, F26F2.7, K01A11.3, rde-1,
rpoa-2, btb-20, F26G1.1, npp-6, eif-2A, parg-1, C16C8.16, fbxa-117, K11H3.4, iars-2, C27F2.7, C17G10.1, ubr-1, smc-6, mtm-1, nfx-1, nish-1, dna-2, Y57A10A.4, ocrl-1, F16B4.6, bath-45, marc-6, T14B4.1, sdha-2,
F52C6.3, dcaf-1, W06A11.4, Y53C10A.1, Y48G1BM.8, cku-70, lars-1, brap-2, rtel-1, hum-2, pgl-2, Y73B3A.20, dars-2, btf-1, F55A3.6, C16A11.5, tbcd-1, cua-1, nos-1, gro-1, fbxa-203, npp-14, H04D03.2, aak-1, C16A11.3,
F54D10.4, mip-2, nrde-2, dgk-4, zyg-9, C40A11.8, bath-34, Y71H2B.11, mars-1, B0250.7, parn-1, duo-1, Y46G5A.6, atl-1, bath-13, msh-6, rmh-1, fbxa-198, duo-3, rev-3, vha-7, bath-18, rad-54.L, C09D4.4, K10C3.5,
K11H3.8, fbxa-207, lrg-1, fbxa-121, xrep-4, gop-1, fbxa-212, bath-21, fbxa-193, polq-1, sart-3, Y37H2A.18, hrde-4, phka-1, smg-3, iars-1, K06B9.4, pgap-1, wago-1, gly-14, bath-11, clk-2, pid-4, ego-1, C17H12.2,
rpap-2, npp-12, npp-15, bath-3, zim-3, smgl-1, F35G12.12, F55A3.7, K12D12.5, tpp-2, znfx-1, C18H2.2, K03H1.11, coh-4, wrn-1, lotr-1, adpr-1, msh-5, drp-1, met-2, hsp-90, obr-4, F14D2.8, C28A5.1, rod-1,
ZK973.1, hrpk-2, ddx-19, M162.9, F55A11.4, fbxa-122, ztf-20, C28H8.3, fzo-1, R119.1, R05D3.12, rrf-3, ints-2, ima-1, C46C2.3, K05C4.4, vps-8, Y37H2A.7, herd-1, him-1, C16A11.4, nmy-2, bath-22, mip-1, msh-2,
heri-1, fbxa-118, Y71H2B.5, fbxc-43, R10H10.7, mut-7, cyk-3, ztf-1, R11A8.1, fbxa-197, catp-6, let-716, dom-3, C30G12.6, ythc-2, bath-7, mut-14, acl-11, vars-1, slfl-4, him-3, aars-2, Y54E10A.11, B0001.2, C05D11.1
